# developmental and epileptic encephalopathy 79

Organism: Xenopus laevis
Source: Alliance of Genome Resources disease annotations
Evidence codes: IEA electronic annotation

A developmental and epileptic encephalopathy characterized by onset in the first months of life of refractory seizures, severely impaired psychomotor development, hypomyelination, cerebral atrophy, and thinning of the corpus callosum that has material basis in heterozygous mutation in the GABRA5 gene on chromosome 15q12.

Associated genes (2):
- gabra5.L (gamma-aminobutyric acid (GABA) A receptor, alpha 5 L homeolog): implicated via orthology, IEA based on GABRA5 (Hsa)
- gabra5.S (gamma-aminobutyric acid (GABA) A receptor, alpha 5 S homeolog): implicated via orthology, IEA based on GABRA5 (Hsa)

Identifier: DOID:0112215
Synonyms: DEE79; early infantile epileptic encephalopathy 79; EIEE79; GABRA5-RELATED CONDITION
Parent terms: is a early infantile epileptic encephalopathy; is a autosomal dominant disease; is a developmental and epileptic encephalopathy
